Organism: Homo sapiens
Source: Harmonizome dataset GO Molecular Function Annotations 2023
Set type: molecular function
Association: gene-molecular function associations from curated gene annotations
Measurement: association by literature curation

Genes (244):
HIC1, ZFHX3, TRPS1, ZNF398, BCL11A, NFKB1, FOXP1, FOXR1, HEY1, SP2, BCL6, ZNF550, ZNF177, REST, ZNF558, TP53, DLX4, ZBTB4, CREB3L1, ZBTB8A, MITF, NR1D1, NACC2, SKI, UBA2,
ZNF746, ZNF77, ZFP37, ZNF175, POU6F1, LRRFIP1, TGIF2LY, IRX1, ZNF337, ZNF582, MZF1, HEY2, PEG3, NEUROG3, DEAF1, ZNF75A, KCNIP3, ZNF750, OVOL2, ZBTB5, ZNF560, ZNF91, ZNF19, FOXP2, ZBTB32,
NFIL3, PPARA, PPARD, PRDM2, EN1, ETV7, ZNF487, HOXB13, HEYL, ZNF491, THAP11, TFAP2A, ZNF239, SOX13, ZNF440, POU5F1, FOXK1, OTP, E2F6, FOXO3, ASCL1, SNAI2, ZNF133, ZNF641, TFEC,
CTCF, TBX3, ZNF202, ZFP69, THAP1, ZNF705A, NACC1, ZNF684, ATF3, ZNF566, ZNF587B, JUN, BHLHE41, ZEB2, CREM, IRX3, INSM1, ZNF554, TCF21, E4F1, TBX18, NFATC4, ZNF614, TGIF2, ZNF764,
ZNF620, JDP2, ZNF20, E2F8, GATA3, GZF1, ETS2, ZNF69, ZNF25, ZNF619, ZNF425, ZNF248, ZNF140, ZNF705G, MNT, BATF3, MYT1L, FOXD3, HES5, SATB1, GLIS3, ZFP57, ZNF705EP, ZNF343, TGIF2LX,
INSM2, MYH2, ELK3, ZBTB46, ZNF148, ZNF555, ZNF529, MAFK, ZNF224, KLF8, CC2D1A, SNAI1, FOXP3, ZNF749, SCRT2, ZNF350, POU4F2, TBX21, VSX2, ZNF124, ZNF404, ERF, KLF12, ZNF557, ZNF180,
MXD1, IRX2, ZGPAT, ZNF439, CEBPB, ZNF3, TFAP2C, AEBP1, ZNF846, SOX30, ZEB1, CDX2, POU4F1, ZNF217, NFX1, HES1, SKIL, TBX2, HHEX, ZBTB21, ZNF219, ZBTB10, ZSCAN2, HSF1, ZBED2,
PRDM1, NKX6-3, HESX1, ZFP90, ETV6, ZNF281, SREBF2, ENO1, GTF2IRD1, ZNF596, ZNF85, SCRT1, NR3C1, TGIF1, ZNF436, RORC, ASCL2, NFATC3, ZNF674, IRF8, ZNF891, YY1, ZNF778, BHLHE40, GFI1,
ZNF559, IKZF5, PRDM5, ZNF169, ZNF266, HOXD9, ZNF875, ZNF536, FOXK2, ZNF692, ZNF669, ZNF556, DACH1, HAND1, ESX1, ZNF512B, MXI1, ZNF93, ZBTB2, BACH1, ZNF79, ZNF705B, ZNF10, NR2F1, MAX,
ZNF263, FOXP4, ZBTB18, MLX, TCF3, ZNF705D, ZBTB16, ZNF589, ZNF599, NANOG, PROX1, RELA, ZFP69B, PRDM16, ZBED6, TCFL5, ZNF785, ZKSCAN3, MYC

Gene list: DNA-binding transcription repressor activity, RNA polymerase II-specific
Interacting selectively and non-covalently with a sequence of DNA that is in the regulatory region for RNA polymerase II (RNAP II) in order to stop, prevent, or reduce the frequency, rate or extent of transcription from an RNA polymerase II promoter. (Gene Ontology, GO_0001227)
Link: http://amigo.geneontology.org/amigo/term/GO:0001227
